Organism: Homo sapiens
Source: Harmonizome dataset Pathway Commons Protein-Protein Interactions
Set type: interacting protein
Association: protein-protein associations from low-throughput or high-throughput protein-protein interaction data
Measurement: association by data aggregation

Genes (49):
MYC, MPV17, NDUFS8, NDUFB11, PRMT6, LAMTOR3, MSLN, NDUFB10, NDUFA10, NDUFC2, GAN, HNF4A, DLD, NDUFA7, AFG2A, NDUFA8, NDUFB3, NDUFA5, NDUFB8, ATG16L1, NDUFS6, SLC25A3, NDUFV2, NDUFB7, ATG5,
NDUFS1, NDUFS2, MRPS26, ATP5PB, COXFA4, MRPL58, HNRNPA2B1, TAF1, NDUFV3, NDUFB9, NDUFA12, NDUFA6, NDUFS7, NDUFV1, NDUFS5, NDUFA11, MARCKSL1, UBC, MAX, NDUFA9, NDUFA13, NDUFS3, NDUFS4, NDUFA2

Set: NDUFB5
NADH dehydrogenase (ubiquinone) 1 beta subcomplex, 5, 16kDa. The protein encoded by this gene is a subunit of the multisubunit NADH:ubiquinone oxidoreductase (complex I). Mammalian complex I is composed of 45 different subunits. It locates at the mitochondrial inner membrane. This protein has NADH dehydrogenase activity and oxidoreductase activity. It transfers electrons from NADH to the respiratory chain. The immediate electron acceptor for the enzyme is believed to be ubiquinone. Three transcript variants encoding different isoforms have been found for this gene. [provided by RefSeq, Jan 2011] (NCBI Entrez Gene Database, 4711)
Link: http://www.ncbi.nlm.nih.gov/gene/4711
